transcobalamin II deficiency
Homo sapiens, DISEASES (Jensen lab), knowledge channel; confidence from 1 to 5

A vitamin B12 deficiency that is characterized by a lack of vitamin B12 intestinal absorption resulting from a deficiency in the B12 transport protein TCII.

Identifier: DOID:0050818
Synonyms: TC II deficiency; TCN2 deficiency
Parent terms: is a vitamin B12 deficiency

Genes annotated directly (1):
- TCN2 (transcobalamin 2): confidence 5, MedlinePlus
